# Th17-Cell Numbers Reduction in HIV

Organism: Homo sapiens
Source: Enrichr library Elsevier Pathway Collection
Set type: genes taking part in a curated pathway
Resource: http://www.transgene.ru/disease-pathways/

Genes (31):
IL12RB1, IL12RB2, IL17A, IL17F, IL18, IL1B, IL1R1, IL1RAP, IL21, IL21R, IL22, IL23A, IL23R, IL2RG, IL6, IL6R, IL6ST, IRAK1, IRAK4, JAK1, JAK2, JAK3, MAP3K1, MYD88, RORC,
SMAD3, STAT3, TGFB1, TGFBR1, TRAF6, TYK2
